Gene set: PMC8185471-mmc6.xlsx-up- And Downregulated genes-Unnamed 2
Species: Homo sapiens
Database: Enrichr library Rummagene signatures
Study: PMC8185471
Set type: gene sets mined from supplementary tables of open-access papers
Resource: https://rummagene.com/

Labelled up (103):
- CCDC149 (coiled-coil domain containing 149)
- TLE3 (TLE family member 3, transcriptional corepressor)
- NRARP (NOTCH regulated ankyrin repeat protein)
- NPY5R (neuropeptide Y receptor Y5)
- ARF4 (ARF GTPase 4)
- ATOSA (atos homolog A)
- AIF1L (allograft inflammatory factor 1 like)
- LIFR (LIF receptor subunit alpha)
- USP43 (ubiquitin specific peptidase 43)
- CXCL3 (C-X-C motif chemokine ligand 3)
- GADL1 (GAD like acidic amino acid decarboxylase 1)
- TENT5A (terminal nucleotidyltransferase 5A)
- CFAP69 (cilia and flagella associated protein 69)
- CPZ (carboxypeptidase Z)
- EPAS1 (endothelial PAS domain protein 1)
- SFXN1 (sideroflexin 1)
- MS4A6A (membrane spanning 4-domains A6A)
- CXCL2 (C-X-C motif chemokine ligand 2)
- MRGPRX3 (MAS related GPR family member X3)
- MEIS3 (Meis homeobox 3)
- IQCK (IQ motif containing K)
- POLR1D (RNA polymerase I and III subunit D)
- CREG2 (cellular repressor of E1A stimulated genes 2)
- SDC3 (syndecan 3)
- POMC (proopiomelanocortin)
- KCND3 (potassium voltage-gated channel subfamily D member 3)
- ZNF750 (zinc finger protein 750)
- PLEKHB1 (pleckstrin homology domain containing B1)
- SOX9 (SRY-box transcription factor 9)
- BAG3 (BAG cochaperone 3)
- CPXM1 (carboxypeptidase X, M14 family member 1)
- MARCKS (myristoylated alanine rich protein kinase C substrate)
- GALM (galactose mutarotase)
- S1PR1 (sphingosine-1-phosphate receptor 1)
- DPYSL4 (dihydropyrimidinase like 4)
- MEIS3P2 (Meis homeobox 3 pseudogene 2)
- ZIC4 (Zic family zinc finger 4)
- ARNT2 (aryl hydrocarbon receptor nuclear translocator 2)
- SP5 (Sp5 transcription factor)
- SCOC (short coiled-coil protein)
- EN2 (engrailed homeobox 2)
- ADAM10 (ADAM metallopeptidase domain 10)
- COL8A2 (collagen type VIII alpha 2 chain)
- ABCG1 (ATP binding cassette subfamily G member 1)
- BMP2 (bone morphogenetic protein 2)
- CXCL1 (C-X-C motif chemokine ligand 1)
- GZMK (granzyme K)
- TMEM243 (transmembrane protein 243)
- TBCA (tubulin folding cofactor A)
- INPP4B (inositol polyphosphate-4-phosphatase type II B)
- SLC28A3 (solute carrier family 28 member 3)
- PPIA (peptidylprolyl isomerase A)
- AVPI1 (arginine vasopressin induced 1)
- PAG1 (phosphoprotein membrane anchor with glycosphingolipid microdomains 1)
- PPL (periplakin)
- LIX1 (limb and CNS expressed 1)
- KCNMB4 (potassium calcium-activated channel subfamily M regulatory beta subunit 4)
- ERRFI1 (ERBB receptor feedback inhibitor 1)
- TC2N (tandem C2 domains, nuclear)
- NDN (necdin, MAGE family member)
- HSPG2 (heparan sulfate proteoglycan 2)
- MAN1A1 (mannosidase alpha class 1A member 1)
- SV2C (synaptic vesicle glycoprotein 2C)
- VWF (von Willebrand factor)
- GGH (gamma-glutamyl hydrolase)
- GOLT1A (golgi transport 1A)
- ATP6V0A4 (ATPase H+ transporting V0 subunit a4)
- MYOF (myoferlin)
- UBASH3B (ubiquitin associated and SH3 domain containing B)
- MRGPRX2 (MAS related GPR family member X2)
- UPK3B (uroplakin 3B)
- AHCYL1 (adenosylhomocysteinase like 1)
- TNFSF13B (TNF superfamily member 13b)
- TRABD2B (TraB domain containing 2B)
- DPY19L1 (dpy-19 like C-mannosyltransferase 1)
- ENTPD3 (ectonucleoside triphosphate diphosphohydrolase 3)
- DCHS2 (dachsous cadherin-related 2)
- EMP2 (epithelial membrane protein 2)
- NTN1 (netrin 1)
- CACNG7 (calcium voltage-gated channel auxiliary subunit gamma 7)
- EFNA1 (ephrin A1)
- VTCN1 (V-set domain containing T cell activation inhibitor 1)
- DENND2A (DENN domain containing 2A)
- ARMC9 (armadillo repeat containing 9)
- TBX3 (T-box transcription factor 3)
- BAZ1A (bromodomain adjacent to zinc finger domain 1A)
- SLC30A1 (solute carrier family 30 member 1)
- RNASEL (ribonuclease L)
- MEIS3P1 (Meis homeobox 3 pseudogene 1)
- FDX1 (ferredoxin 1)
- COPRS (coordinator of PRMT5 and differentiation stimulator)
- RAB37 (RAB37, member RAS oncogene family)
- ASS1 (argininosuccinate synthase 1)
- LDLRAD4 (low density lipoprotein receptor class A domain containing 4)
- PTP4A2 (protein tyrosine phosphatase 4A2)
- MS4A6E (membrane spanning 4-domains A6E)
- SERP1 (stress associated endoplasmic reticulum protein 1)
- IRF8 (interferon regulatory factor 8)
- MAML3 (mastermind like transcriptional coactivator 3)
- CLMN (calmin)
- TIMP3 (TIMP metallopeptidase inhibitor 3)
- KCNIP1 (potassium voltage-gated channel interacting protein 1)
- AMIGO2 (adhesion molecule with Ig like domain 2)
